Organism: Homo sapiens
Source: Human Reference Atlas ASCT+B tables
Organ: thymus
References: https://doi.org/10.1126/science.aay3224; https://doi.org/10.1016/j.imbio.2008.07.032.; https://doi.org/10.1016/s0065-2776(08)60900-1; https://doi.org/10.1016/j.imbio.2008.07.032

Gene markers (10):
- APOE (apolipoprotein E)
- C1QA (complement C1q A chain)
- C1QB (complement C1q B chain)
- C1QC (complement C1q C chain)
- LGMN (legumain)
- MS4A7 (membrane spanning 4-domains A7)
- RNASE1 (ribonuclease A family member 1, pancreatic)
- SELENOP (selenoprotein P)
- SLC40A1 (solute carrier family 40 member 1)
- STAB1 (stabilin 1)

Protein markers (8):
CD54+, Thymosin beta-4+, CD11b+, Lysozyme+, CD209+, CD163+, CD68+, CD11c+

Cell type: macrophage, thymus
Located in: capsule of thymus; thymus trabecula; thymus subcapsular epithelium; corticomedullary boundary of thymus; medulla of thymus
